Viral myocarditis
Homo sapiens, DisGeNET, all sources

UMLS: C0276138
Class: Disease or Syndrome

Score 0.1 to 0.3 (1):
CD40LG

Score below 0.1, mostly text-mined (128):
IL17A, TNF, CCL2, FSD1, FSD1L, IL10, MIR155, MIR21, BCL2, CRK, MAPK14, GABPA, NFE2L2, MAPK1, PTPRC, RELA, SYT1, TGFB1, AIMP2, GRAP2, AHSA1, RNF19A, POLDIP2, SLC17A5, GORASP1,
WNK1, MIR146B, AGT, AKT1, APEX1, CACNA1C, CASP9, CAV1, CAV3, CD80, CD86, CD34, CD40, CD68, CST3, CTSB, F2R, F2RL1, FOXO3, GAB1, GBP1, GJA1, GRN, HMOX1, IFNA1,
IFNA2, IFNA13, IFNG, IL1B, IL1RN, IL2, IL4, IL6, IL13, IL18, IDO1, KCND2, KCNJ2, LGALS3, SMAD3, MMP3, MST1, MT-CO2, NFKB1, NPPA, NUP98, OGN, PI3, PKNOX1, MAPK3,
PTEN, PTGS2, S100A4, SP1, SPARC, STAT1, STAT3, THBS2, TNNI3, TRAF6, VCAM1, ZNF148, SEMA7A, KMO, ADAM9, NR1I2, ARHGEF7, ADAMTS1, DNM1L, SPRY1, IRX5, IRF9, NFAT5, PPARGC1A, IL37,
NOX4, IL21R, IL22, ASCC1, SLC52A1, SEMA6A, DPEP2, SLC52A2, ZC3H12A, IL33, NLRP3, PPARGC1B, TRIM69, PWAR1, TICAM1, MIR10A, MIR148A, MIR19B1, MIR214, MIR222, MIR223, MIR34A, MIR133B, MIR381, MIR20B,
CCR2, MTCO2P12, H3P40
